# Linsitinib

Organism: Homo sapiens
Source: DSigDB
Evidence: kinase inhibitor profiling, Roche panel

Targets (1):
- INSR (insulin receptor): Ki 6.30957 nM
